Organism: Mus musculus
Source: Gene Ontology annotations
Aspect: molecular function
Evidence codes: IBA biological aspect of ancestor; IEA electronic annotation; IMP mutant phenotype; ISO sequence orthology; ISS sequence or structural similarity

Genes annotated directly (2):
- Tmem86b (transmembrane protein 86B): enables, IEA; ISS; IBA; ISO
- Tmem86a (transmembrane protein 86A): enables, IMP PMID:35835749; IMP PMID:36592658; IEA; ISO

GO term: alkenylglycerophosphocholine hydrolase activity
Catalysis of the reaction: H2O + 1-(1-alkenyl)-sn-glycero-3-phosphocholine = L-1-glycero-3-phosphocholine + an aldehyde.
Identifier: GO:0047408
Parent terms: is a ether hydrolase activity
